# MP:0000286 abnormal mitral valve morphology

Organism: Mus musculus
Source: Enrichr library MGI Mammalian Phenotype 2017
Set type: genes associated with a phenotype

Genes (17):
- Idua (iduronidase, alpha-L)
- Ccn1 (cellular communication network factor 1)
- Crebbp (CREB binding protein)
- Adam19 (ADAM metallopeptidase domain 19)
- Hey2 (hairy/enhancer-of-split related with YRPW motif 2)
- Arsb (arylsulfatase B)
- Pdlim7 (PDZ and LIM domain 7)
- Hbegf (heparin-binding EGF-like growth factor)
- Dchs1 (dachsous cadherin related 1)
- Dnah11 (dynein, axonemal, heavy chain 11)
- Rxra (retinoid X receptor alpha)
- Fbn1 (fibrillin 1)
- Tll1 (tolloid-like)
- Nfatc1 (nuclear factor of activated T cells, cytoplasmic, calcineurin dependent 1)
- Adam17 (a disintegrin and metallopeptidase domain 17)
- Sh3pxd2b (SH3 and PX domains 2B)
- Tns1 (tensin 1)
